Organism: Mus musculus
Source: MSigDB 2026.2.Mm, Mammalian Phenotype Ontology

Members (105):
- Fitm2 (fat storage-inducing transmembrane protein 2)
- Pik3cb (phosphatidylinositol-4,5-bisphosphate 3-kinase catalytic subunit beta)
- Mdm2 (MDM2 proto-oncogene)
- Ip6k2 (inositol hexaphosphate kinase 2)
- Tnfrsf1a (tumor necrosis factor receptor superfamily, member 1a)
- Mmp9 (matrix metallopeptidase 9)
- Sostdc1 (sclerostin domain containing 1)
- Ighg2c (immunoglobulin heavy constant gamma 2C)
- Rprm (reprimo, TP53 dependent G2 arrest mediator candidate)
- Lta (lymphotoxin A)
- Fcer1g (Fc receptor, IgE, high affinity I, gamma polypeptide)
- Adora2b (adenosine A2b receptor)
- F2r (coagulation factor II thrombin receptor)
- Map1lc3b (microtubule-associated protein 1 light chain 3 beta)
- Blk (Blk proto-oncogene, Src family tyrosine kinase)
- Ank1 (ankyrin 1, erythroid)
- Habp2 (hyaluronic acid binding protein 2)
- Alkbh7 (alkB homolog 7)
- Ahr (aryl-hydrocarbon receptor)
- Map3k8 (mitogen-activated protein kinase kinase kinase 8)
- S1pr3 (sphingosine-1-phosphate receptor 3)
- Chek2 (checkpoint kinase 2)
- Mtdh (metadherin)
- Pmaip1 (phorbol-12-myristate-13-acetate-induced protein 1)
- Eef2 (eukaryotic translation elongation factor 2)
- Cxcr2 (C-X-C motif chemokine receptor 2)
- Dino (damage induced long noncoding RNA)
- Il33 (interleukin 33)
- Cat (catalase)
- Irak2 (interleukin-1 receptor-associated kinase 2)
- Cd300a (CD300A molecule)
- Nr1d1 (nuclear receptor subfamily 1, group D, member 1)
- Pdcd1 (programmed cell death 1)
- Pzp
- Cdkn1a (cyclin dependent kinase inhibitor 1A)
- Casp4 (caspase 4, apoptosis-related cysteine peptidase)
- Dnase1 (deoxyribonuclease I)
- Retnlb (resistin like beta)
- Rb1 (RB transcriptional corepressor 1)
- Sphk1 (sphingosine kinase 1)
- Babam1 (BRISC and BRCA1 A complex member 1)
- Apba3 (amyloid beta precursor protein binding family A member 3)
- Atp6ap2 (ATPase, H+ transporting, lysosomal accessory protein 2)
- Bcl2a1a (B cell leukemia/lymphoma 2 related protein A1a)
- Trim27 (tripartite motif-containing 27)
- Npy1r (neuropeptide Y receptor Y1)
- Drd1 (dopamine receptor D1)
- Zdhhc9 (zinc finger, DHHC domain containing 9)
- Ccm2l (cerebral cavernous malformation 2-like)
- Camk2d (calcium/calmodulin-dependent protein kinase II, delta)
- Tlr4 (toll-like receptor 4)
- Klhdc10 (kelch domain containing 10)
- Tnfrsf14 (tumor necrosis factor receptor superfamily, member 14 (herpesvirus entry mediator))
- Mgst2 (microsomal glutathione S-transferase 2)
- Mapk9 (mitogen-activated protein kinase 9)
- Fcmr (Fc fragment of IgM receptor)
- Nox4 (NADPH oxidase 4)
- Tmem126b (transmembrane protein 126B)
- Serpine1 (serine (or cysteine) peptidase inhibitor, clade E, member 1)
- Hspa12a (heat shock protein family A (Hsp70) member 12A)
- Slco1b2 (solute carrier organic anion transporter family, member 1b2)
- Pde4b (phosphodiesterase 4B, cAMP specific)
- Drd2 (dopamine receptor D2)
- Dhx58 (DExH-box helicase 58)
- Gnaz (guanine nucleotide binding protein, alpha z subunit)
- Bid (BH3 interacting domain death agonist)
- Mbl1 (mannose-binding lectin (protein A) 1)
- Gas6 (growth arrest specific 6)
- Ripk3 (receptor-interacting serine-threonine kinase 3)
- Peli1 (pellino 1)
- Cyp1a1 (cytochrome P450, family 1, subfamily a, polypeptide 1)
- Clic4 (chloride intracellular channel 4)
- Peli2 (pellino 2)
- Creb3l3 (cAMP responsive element binding protein 3-like 3)
- Fitm1 (fat storage-inducing transmembrane protein 1)
- Hmgxb4 (HMG box domain containing 4)
- Tnf (tumor necrosis factor)
- Clec4d (C-type lectin domain family 4, member d)
- Insr (insulin receptor)
- Tpsg1 (tryptase gamma 1)
- Pld1 (phospholipase D1)
- Nos3 (nitric oxide synthase 3, endothelial cell)
- Trp53 (transformation related protein 53)
- Mdm4 (MDM4 regulator of p53)
- Eeig1 (estrogen-induced osteoclastogenesis regulator 1)
- A4galt (alpha 1,4-galactosyltransferase)
- Aqp4 (aquaporin 4)
- Clec4e (C-type lectin domain family 4, member e)
- Sgk1 (serum/glucocorticoid regulated kinase 1)
- Nos1 (nitric oxide synthase 1, neuronal)
- Il1b (interleukin 1 beta)
- Oprm1 (opioid receptor, mu 1)
- Mmp7 (matrix metallopeptidase 7)
- Trim8 (tripartite motif-containing 8)
- Plg (plasminogen)
- Rassf5 (Ras association (RalGDS/AF-6) domain family member 5)
- Sh3yl1 (Sh3 domain YSC-like 1)
- Anxa1 (annexin A1)
- F3 (coagulation factor III, tissue factor)
- Scube1 (signal peptide, CUB domain, EGF-like 1)
- Tgm2 (transglutaminase 2, C polypeptide)
- Kdm1a (lysine (K)-specific demethylase 1A)
- Ace (angiotensin I converting enzyme)
- Cyp2e1 (cytochrome P450, family 2, subfamily e, polypeptide 1)
- Ccl2 (C-C motif chemokine ligand 2)

Set: MP_DECREASED_SUSCEPTIBILITY_TO_INDUCED_MORBIDITY_MORTALITY
increase in the amount of an external agent required to cause death or diseased state
Exact source: MP:0009764
